# sphingolipid binding

Organism: Saccharomyces cerevisiae S288C
Source: Gene Ontology annotations
Aspect: molecular function
Evidence codes: IDA direct assay

Binding to a sphingolipid, a class of lipids containing the long-chain amine diol sphingosine or a closely related base (a sphingoid).

Genes annotated directly (2):
- PMP3 (Pmp3p): enables, IDA PMID:26303201
- SLM1 (phosphatidylinositol 4,5-bisphosphate-binding protein): enables, IDA PMID:21119626

Further genes annotated to more specific terms (1):
SVF1

Identifier: GO:0046625
Parent terms: is a lipid binding
Child terms with annotated genes: ceramide binding (1)
